Classic Hodgkin lymphoma, nodular sclerosis type ORPHA:98843
Homo sapiens, Enrichr library Orphanet Augmented 2021

Set type: genes associated with a disease
Resource: http://www.orphadata.org/

Genes (101):
- ABHD4 (abhydrolase domain containing 4, N-acyl phospholipase B)
- ACSS2 (acyl-CoA synthetase short chain family member 2)
- ACTR1A (actin related protein 1A)
- AGPAT1 (1-acylglycerol-3-phosphate O-acyltransferase 1)
- AK1 (adenylate kinase 1)
- ARHGEF40 (Rho guanine nucleotide exchange factor 40)
- ATG9A (autophagy related 9A)
- ATOSB (atos homolog B)
- C1orf198 (chromosome 1 open reading frame 198)
- CD151 (CD151 molecule (Raph blood group))
- CDC42EP4 (CDC42 effector protein 4)
- CDIPT (CDP-diacylglycerol--inositol 3-phosphatidyltransferase)
- CDKN1C (cyclin dependent kinase inhibitor 1C)
- COL18A1 (collagen type XVIII alpha 1 chain)
- CRAT (carnitine O-acetyltransferase)
- CTDSPL (CTD small phosphatase like)
- CTIF (cap binding complex dependent translation initiation factor)
- CTNNBIP1 (catenin beta interacting protein 1)
- CUEDC1 (CUE domain containing 1)
- CYB5R1 (cytochrome b5 reductase 1)
- DAPK3 (death associated protein kinase 3)
- DDAH2 (DDAH family member 2, ADMA-independent)
- DGCR2 (DiGeorge syndrome critical region gene 2)
- DNAL4 (dynein axonemal light chain 4)
- DUSP3 (dual specificity phosphatase 3)
- EFEMP2 (EGF-like fibulin extracellular matrix protein 2)
- EGFL7 (EGF like domain multiple 7)
- EVA1B (eva-1 homolog B)
- EXOC3L1 (exocyst complex component 3 like 1)
- FAM234A (family with sequence similarity 234 member A)
- FHL3 (four and a half LIM domains 3)
- FKBP1B (FKBP prolyl isomerase 1B)
- FSTL1 (follistatin like 1)
- GAS2L1 (growth arrest specific 2 like 1)
- GORASP1 (golgi reassembly stacking protein 1)
- HDAC11 (histone deacetylase 11)
- HYAL2 (hyaluronidase 2)
- ITGB5 (integrin subunit beta 5)
- KLHDC8B (kelch domain containing 8B)
- LAMB2 (laminin subunit beta 2)
- LRP3 (LDL receptor related protein 3)
- LYNX1 (Ly6/neurotoxin 1)
- LZTS2 (leucine zipper tumor suppressor 2)
- MAGED2 (MAGE family member D2)
- MAPRE3 (microtubule associated protein RP/EB family member 3)
- MCRIP1 (MAPK regulated corepressor interacting protein 1)
- MFN2 (mitofusin 2)
- MIMS2 (mitochondrial inner membrane structural 2)
- MSRB2 (methionine sulfoxide reductase B2)
- MTFR1L (mitochondrial fission regulator 1 like)
- MYL9 (myosin light chain 9)
- NATD1 (N-acetyltransferase domain containing 1)
- NDN (necdin, MAGE family member)
- NDST1 (N-deacetylase and N-sulfotransferase 1)
- NECTIN2 (nectin cell adhesion molecule 2)
- NUCB1 (nucleobindin 1)
- PDLIM7 (PDZ and LIM domain 7)
- PHC2 (polyhomeotic homolog 2)
- PHETA1 (PH domain containing endocytic trafficking adaptor 1)
- PINK1 (PTEN induced kinase 1)
- PLD3 (phospholipase D family member 3)
- PLOD1 (procollagen-lysine,2-oxoglutarate 5-dioxygenase 1)
- PLPP7 (phospholipid phosphatase 7 (inactive))
- PLPPR2 (phospholipid phosphatase related 2)
- POMGNT2 (protein O-linked mannose N-acetylglucosaminyltransferase 2 (beta 1,4-))
- PRDX5 (peroxiredoxin 5)
- PSAP (prosaposin)
- PTMS (parathymosin)
- PTTG1IP (PTTG1 interacting protein)
- PXDC1 (PX domain containing 1)
- RAB3IL1 (RAB3A interacting protein like 1)
- RCN3 (reticulocalbin 3)
- RFNG (RFNG O-fucosylpeptide 3-beta-N-acetylglucosaminyltransferase)
- RHOBTB1 (Rho related BTB domain containing 1)
- RRAS (RAS related)
- RTL8B (retrotransposon Gag like 8B)
- RTL8C (retrotransposon Gag like 8C)
- RTN2 (reticulon 2)
- RUSC2 (RUN and SH3 domain containing 2)
- SELENON (selenoprotein N)
- SEPTIN5 (septin 5)
- SERPING1 (serpin family G member 1)
- SHISA4 (shisa family member 4)
- SMPD1 (sphingomyelin phosphodiesterase 1)
- SNX21 (sorting nexin family member 21)
- SPARC (secreted protein acidic and cysteine rich)
- TAX1BP3 (Tax1 binding protein 3)
- TMEM115 (transmembrane protein 115)
- TMEM129 (transmembrane protein 129, E3 ubiquitin ligase)
- TMEM9 (transmembrane protein 9)
- TSPAN4 (tetraspanin 4)
- TSPAN9 (tetraspanin 9)
- TST (thiosulfate sulfurtransferase)
- UBTD1 (ubiquitin domain containing 1)
- VAT1 (vesicle amine transport 1)
- WLS (Wnt ligand secretion mediator)
- YIPF3 (Yip1 domain family member 3)
- ZBTB47 (zinc finger and BTB domain containing 47)
- ZDHHC1 (zDHHC palmitoyltransferase 1)
- ZNF205 (zinc finger protein 205)
- ZNF358 (zinc finger protein 358)
